# HIC1 (HIC ZBTB transcriptional repressor 1)

Organism: Homo sapiens
Source: ChEA3 tissue library, adipose
Content: genes co-expressed with the factor in samples of this tissue

Co-expressed genes (300):
REXO1, PKD1P1, OSBPL5, TNRC18, BAHCC1, ERF, RAI1, MTA1, GAK, ZBTB7A, CABIN1, COL18A1, MAPK8IP3, ADGRA2, RP11-958N24.1, PHRF1, SNAPC4, MAP1S, ZDHHC8, PKD1, SSBP4, LZTS2, ZNF865, CROCC, MXRA8,
CACTIN, PRR12, RTEL1-TNFRSF6B, CTBP1, PKD1P6, INTS1, DMWD, NFIX, CRTC1, BRD1, NCKAP5L, NCOR2, MIB2, SCRIB, BICRA, C1orf159, SIPA1, LRFN4, SCAF1, RFX1, ANKS3, FLYWCH1, ULK1, UNK, MED25,
MLLT1, GAS2L1, SETD1A, INPP5E, GNA11, GATAD2A, SF3A2, INF2, HSPG2, HCFC1, ZNF703, PACS2, BTBD2, ZNF503, AP5Z1, CHERP, KIFC3, CDC42EP1, DOT1L, ZNF598, KHSRP, CIC, TCF25, TLNRD1, CAPN15,
CTDP1, HDAC5, ABHD17A, EXD3, LTBP3, UPF1, SEC16A, METRNL, PLCB3, ZC3H3, RABL6, SKI, FBRS, PITPNM2, TCF3, MAP3K10, MAFK, TELO2, TSC2, PTBP1, CLCN7, MRTFA, TAOK2, NELFA, NPDC1,
PPP2R3B, MGRN1, FBRSL1, CENPB, E4F1, RNH1, PIP5K1C, SYDE1, EPN1, PPP1R37, NR1H2, TGFB1I1, IDUA, TRIM47, SAMD4B, DTX2, H1-10, SMTN, TNK2, AXIN1, ANKRD11, TMEM259, BRF1, ARHGDIA, ZNF646,
ARHGEF17, NDOR1, CDC42BPB, RHOT2, PRSS53, MED16, AGAP3, NOTCH3, KIF26A, RARA, WIZ, PIDD1, CSNK1G2, TBX2, BCL9L, KDM4B, CYBC1, IER5L, FZR1, ARRDC1, MYO9B, WDR90, JUND, CAPN1, MED15,
CPSF1, LTBP4, CHTF18, ARHGEF1, HOMER3, PCNX3, KLF2, LAMA5, CNOT12, CRIP2, INPPL1, HGS, MAP3K11, HDAC7, XRCC3, ZNF213, RP11-1212A22.1, ARFGAP1, TMPRSS9, RAB11FIP3, LMF2, HDAC10, EHMT1, SETD1B, ABCA2,
PKN1, CEP170B, PRRC2A, ARFRP1, SLC75A1, MED22, RAB11B, RABEP2, KLC1, EME2, PIGQ, LAMB2, LRCH4, PLXND1, RARG, LRP5, SCAMP4, NFATC4, MEX3D, EGFL7, STK11, FAAP20, RHBDF1, BOC, STRN4,
CORO7, NOTCH1, DNM2, VPS37B, NPIPA1, FSCN1, HLX, DGKZ, ST3GAL2, AP2A2, EPHB4, DCAF15, RBM42, CEP131, DVL1, NAGPA, SEMA4C, UCKL1, PPDPF, RADIL, PTPN23, ABL1, TBX1, LRRC32, FAM43A,
ASPSCR1, PLEC, CAPN10, GSDMD, SGSH, CACNA1C, ID1, TRIM8, BCAR1, ATAD3B, WDR81, EHMT2, ALDH16A1, ATXN2L, HNRNPUL1, SIN3B, ELL, EHD2, DRD4, ZMIZ2, KMT2B, PFKL, KANK2, SSC5D, PIEZO1,
ARSA, B3GNT8, BCAM, RAB3IL1, IFT140, RP11-274B21.3, PDGFRB, LRP3, SHANK3, GMEB2, BRD4, RFNG, CLIP2, DUSP7, CPTP, TSPAN4, GIGYF1, IFFO1, CPLX1, CORO1B, NPEPL1, MXD4, PLEKHM1, PPP1R12C, KANK3,
RANBP3, LYL1, UNC93B1, ARHGEF18, TLE3, TWIST2, SOD3, RAVER1, NDST1, ZNF358, FHIP2B, ZC3H18, CALHM2, PML, LZTR1, ZNF579, ADAM33, TICAM1, AC009237.8, SIX5, IRF2BP1, NHERF2, GRAMD4, TNXB, TUBGCP6
